# alkalosis

Organism: Homo sapiens
Source: Harmonizome dataset HPO Gene-Disease Associations
Set type: phenotype
Association: gene-phenotype associations by mapping disease genes to disease phenotypes
Measurement: association by data aggregation

Depletion of acid or accumulation base in the body fluids. (Human Phenotype Ontology, HP_0001948)

Genes (21):
- CLCNKA (chloride voltage-gated channel Ka)
- CLCNKB (chloride voltage-gated channel Kb)
- BSND (barttin CLCNK type accessory subunit beta)
- CPS1 (carbamoyl-phosphate synthase 1)
- SLC26A3 (solute carrier family 26 member 3)
- SARS2 (seryl-tRNA synthetase 2, mitochondrial)
- OTC (ornithine transcarbamylase)
- HSD11B2 (hydroxysteroid 11-beta dehydrogenase 2)
- CA5A (carbonic anhydrase 5A)
- SLC12A3 (solute carrier family 12 member 3)
- ASS1 (argininosuccinate synthase 1)
- CACNA1D (calcium voltage-gated channel subunit alpha1 D)
- CYP17A1 (cytochrome P450 family 17 subfamily A member 1)
- KCNJ10 (potassium inwardly rectifying channel subfamily J member 10)
- KCNJ1 (potassium inwardly rectifying channel subfamily J member 1)
- SLC12A1 (solute carrier family 12 member 1)
- NR3C1 (nuclear receptor subfamily 3 group C member 1)
- ASL (argininosuccinate lyase)
- SCNN1B (sodium channel epithelial 1 subunit beta)
- AIP (AHR interacting HSP90 co-chaperone)
- SCNN1G (sodium channel epithelial 1 subunit gamma)

Link: http://compbio.charite.de/hpoweb/showterm?id=HP:0001948
